# GDP-L-fucose synthase activity

Organism: Escherichia coli K-12
Source: Gene Ontology annotations
Aspect: molecular function
Evidence codes: IBA biological aspect of ancestor; IDA direct assay; IEA electronic annotation

Catalysis of the reaction: GDP-L-fucose + NAD+ = GDP-4-dehydro-6-deoxy-D-mannose + NADH + H+.

Genes annotated directly (1):
- fcl (GDP-L-fucose synthase): enables, IDA PMID:10480878; IEA; IBA

Identifier: GO:0050577
Parent terms: is a oxidoreductase activity, acting on the CH-OH group of donors, NAD or NADP as acceptor
